Organism: Homo sapiens
Source: Harmonizome dataset GO Biological Process Annotations 2023
Set type: biological process
Association: gene-biological process associations from curated gene annotations
Measurement: association by literature curation

Genes (31):
- BMPR2 (bone morphogenetic protein receptor type 2)
- FOLR1 (folate receptor alpha)
- LRP1 (LDL receptor related protein 1)
- TBX2 (T-box transcription factor 2)
- TBX1 (T-box transcription factor 1)
- GJA5 (gap junction protein alpha 5)
- JAG1 (jagged canonical Notch ligand 1)
- ANGPTL3 (angiopoietin like 3)
- TFAP2B (transcription factor AP-2 beta)
- NF1 (neurofibromin 1)
- ENG (endoglin)
- ADAMTS9 (ADAM metallopeptidase with thrombospondin type 1 motif 9)
- STRA6 (signaling receptor and transporter of retinol STRA6)
- HPGD (15-hydroxyprostaglandin dehydrogenase)
- VEGFA (vascular endothelial growth factor A)
- HES1 (hes family bHLH transcription factor 1)
- HEY2 (hes related family bHLH transcription factor with YRPW motif 2)
- BMPR1A (bone morphogenetic protein receptor type 1A)
- TGFBR2 (transforming growth factor beta receptor 2)
- TGFB2 (transforming growth factor beta 2)
- PDGFRB (platelet derived growth factor receptor beta)
- FOXF1 (forkhead box F1)
- TGFBR1 (transforming growth factor beta receptor 1)
- NOG (noggin)
- NELL1 (neural EGFL like 1)
- LRP2 (LDL receptor related protein 2)
- HOXA1 (homeobox A1)
- SMAD7 (SMAD family member 7)
- BMP4 (bone morphogenetic protein 4)
- NOTCH1 (notch receptor 1)
- PKD2 (polycystin 2, transient receptor potential cation channel)

Set: artery morphogenesis
The process in which the anatomical structures of arterial blood vessels are generated and organized. Arteries are blood vessels that transport blood from the heart to the body and its organs. (Gene Ontology, GO_0048844)
Link: http://amigo.geneontology.org/amigo/term/GO_0048844
